# dopamine binding

Organism: Bos taurus
Source: Gene Ontology annotations
Aspect: molecular function
Evidence codes: IBA biological aspect of ancestor; IEA electronic annotation

Binding to dopamine, a catecholamine neurotransmitter formed by aromatic-L-amino-acid decarboxylase from 3,4-dihydroxy-L-phenylalanine.

Genes annotated directly (1):
- GPR143 (G protein-coupled receptor 143): enables, IEA; IBA

Genes annotated directly: enables, IEA (4):
- DRD5 (dopamine receptor D5)
- SLC6A3 (solute carrier family 6 member 3)
- DRD2 (dopamine receptor D2)
- DRD4 (dopamine receptor D4)

Identifier: GO:0035240
Parent terms: is a cation binding; is a catecholamine binding
